GO term: vitamin binding
Species: Dictyostelium discoideum
Database: Gene Ontology annotations
Description: Binding to a vitamin, one of a number of unrelated organic substances that occur in many foods in small amounts and that are necessary in trace amounts for the normal metabolic functioning of the body.
Identifier: GO:0019842
Parent terms: is a small molecule binding
Child terms with annotated genes: folic acid binding (2); thiamine binding (1); thiamine pyrophosphate binding (5); phosphopantetheine binding (1); L-ascorbic acid binding (7); cobalamin binding (3); vitamin B6 binding (40)
Aspect: molecular function
Evidence codes: IBA biological aspect of ancestor

Genes annotated directly (1):
- DDB_G0282903 (hypothetical protein): enables, IBA

Further genes annotated to more specific terms (59):
sglA, DDB_G0275385, DDB_G0279287, DDB_G0283721, ogdh, tat, sglB, DDB_G0282867, DDB_G0270726, aatB, gadB, grlL, DDB_G0285899, ndrJ, DDB_G0284409, mtr, DDB_G0274713, ccbl, ilvB, DDB_G0282467, glpD, DDB_G0277999, DDB_G0287711, glpV, sptA,
DDB_G0275953, DDB_G0283723, DDB_G0290721, gabT, shmt2, DDB_G0281783, DDB_G0292402, hemA, argD, mocos, DDB_G0285501, DDB_G0272014, DDB_G0287563, phyA, sds, gadA, stlB, DDB_G0270652, DDB_G0270778, prosc, DDB_G0287671, kynu, shmt1, DDB_G0267546, odhA,
srr, DDB_G0288165, DDB_G0290557, serC, ftcd, sptB, aatA, oatA, cysA
